Gene set: Peroxisome Biogenesis Disorder
Species: Homo sapiens
Database: Harmonizome dataset DisGeNET Gene-Disease Associations
Link: https://www.disgenet.org/browser/0/1/0/C1832232
Set type: disease
Association: gene-disease associations curated from genetic association studies
Measurement: genetic association by data aggregation from genome-wide association and other genetic association studies

Genes (82):
ABCB1 ACACA ACAN ACOT7 ACTBL2 ACTG1 ACTG2 AGA AKT2 BMS1 BRCA1 CA2 CASP3 CAT CCND1 CDC73 CGA COL2A1 CTSG CYBA CYBB CYP17A1 DECR1 DNLZ DOCK11
ERBB2 FGFR1 FHL5 FMR1 G6PD GAA GGCT GLS GLYAT GORASP1 IL1A IL1B IL4 LDLR MCCC1 MCCC2 MKKS MOCOS MT-CYB NCF1 NCF2 NCF4 NRAS OCLN PEX1
PEX10 PEX11B PEX12 PEX13 PEX14 PEX16 PEX19 PEX2 PEX26 PEX3 PEX5 PEX6 PEX7 PHEX POTEM RELA SERPINA3 SLC22A1 SLC22A5 SLC25A20 SOX9 SRY SYT1 TBC1D9 TBX1
TGM2 TNF TNFSF13B TP53 TSHZ1 TYR WNK1
